IRF7 (interferon regulatory factor 7)
Homo sapiens, ChEA3 tissue library, muscle

Content: genes co-expressed with the factor in samples of this tissue

Co-expressed genes (300):
IFIT1, OAS2, IFIT3, RIGI, PARP9, ISG15, IFIH1, IFIT2, PARP12, PLAAT2, HERC6, HERC5, OASL, OAS3, OAS1, IFI44L, TDRD7, IFI27, CXCL11, SAMD9, IFI35, RTP4, PARP14, MX1, TRIM21,
IFNB1, RP11-383F6.1, IFI6, DHX58, GBP1, ZNFX1, EPSTI1, IFI44, DTX3L, SLC15A3, TAP1, DDX60, USP18, IFITM1, SAMD9L, RSAD2, CMPK2, GBP3, SP110, AIM2, PLSCR1, TAP2, IL4I1, TNFRSF6B, CD68,
ARL14EPL, THEMIS2, TNFSF10, BATF2, TRIM34, TLR3, MX2, OR10AC1, UBE2L6, MTCO1P18, PARP10, UBA7, SLC6A15, HLA-E, PNPT1, CXCL10, HLA-F, NT5E, BST2, CMTR1, PSMB9, CYCSP42, BIRC3, CBX1P3, TREX1,
IL7R, IRF9, GBP5, AC009950.1, CD5L, IFIT5, NBPF21P, DDX60L, GBP2, RAB27B, IDO1, APOL2, BTN3A3, ISG20, TRIM5, IFI16, ETV7, AKR1C1, ZC3HAV1, IFI30, AC097711.1, ZDHHC4P1, ANO7L1, CTSL, TMEM171,
RNF213, TRIM22, SHFL, CA9, HLA-A, LAP3, HELZ2, HLA-B, TNFSF13B, ZPLD1, MT1E, NRSN1, RP11-466G12.3, TEC, HNRNPLP1, B2M, SCARB2, LGALS3BP, ADAR, TBC1D3H, APOBEC3G, MYF5, APOL1, LY6E, STAT1,
CAPG, TMTC1, AKR1C2, C3AR1, RP11-758I14.3, MLKL, PHF11, AC007253.1, CCL5, OR2AO1P, TRIM14, PDZPH1P, EIF2AK2, CCL20, NATP, CTSS, RP11-651J20.1, SLC39A8, DMRTC2, SLC31A2, RP11-72M10.4, UNC93B1, OGFR, VAMP8, RPSAP52,
TRIM25, DNER, RNF19B, MET, RP3-399J4.4, NUB1, CLCA3P, OXSR1, RP11-680E19.2, ARL2BPP4, NFKBIA, SQOR, SP100, RGS2, UBTFL7, BTC, RP11-288C17.1, HLA-C, TRIAP1P1, UBTFL1, RFPL4AL1, RPS17P11, RAET1L, NFE2L3, AC020915.2,
CASP1, TFIP11, NOD2, RPS6KC1, RP11-471N19.1, YBX2P1, PSMB8, SECTM1, JADE2, AC079395.1, DUSP10, AC008522.1, OSBPL9P2, ZNF735, UBTFL3, RP11-424M22.1, DKK1, ID1, APOL3, ZNF679, UBTFL5, TNIP1, ATP5PBP1, IRAK2, RP11-219H23.2,
GBP7, TMEM123, AC002075.3, SLC25A28, B3GALNT2P1, OTX2P1, OR4A16, RP13-177J6.1, RP13-177J6.2, RP11-12A2.1, CLEC2B, PI4K2B, KRTAP1-5, FOXO1B, PGAM1P13, RP11-440D17.2, BIRC2, CTNNBL1, RP11-432M8.16, RPSAP25, RP11-321E2.2, NAPA, WDR47, RP11-63E5.1, OR4A8,
ELF1, TIPE3, LRRC61, OR4A11P, DUXB, NLRC5, SSU72L6, IFIT1B, RFPL4A, STAT2, RP13-177J6.4, TRIM49, PRAMEF22, RP11-432M8.12, RP11-88I21.1, PMAIP1, TUT7, RP11-554D14.5, RP11-335M9.1, PRAMEF27, DUSP4, FRG2FP, BTN3A1, OR13J1, PRAMEF4,
SSU72L3, RP3-344J20.3, RFPL4AP1, DPPA3, OR4F14P, N4BP1, IER5, MLPH, GAST, AL022397.1, RP11-717K11.2, ZNF354B, SSU72L1, OR4F15, WTAP, LINC03052, PRAMEF32P, RP11-321E2.10, ZBED10P, BLZF1, SSU72P6, PRAMEF10, HS3ST2, CT476828.11, CT476828.22,
RP11-366M4.19, LL22NC03-30E12.13, TRIM49D2, BCAR3, BTN3A2, TAPBPL, TAF4B, PRR16, FEM1AP3, SSU72L2, DUX4, RP11-242C24.2, PRAMEF7, PRAMEF2, SNAI1P1, PRAMEF35P, RP11-72M10.7, ELL2, CCDC47, TRIM51FP, DDX24, EVC2, RP11-432M8.18, RP11-1003J3.1, TRIM53AP
